Organism: Macaca mulatta
Source: Gene Ontology annotations
Aspect: biological process
Evidence codes: IEA electronic annotation

Genes annotated directly: involved in, IEA (11):
TLR9 SLC15A4 LYN EGFR RSAD2 SYK PTPN22 ADCY7 TASL RTN4 MSR1

GO term: positive regulation of toll-like receptor 9 signaling pathway
Any process that activates or increases the frequency, rate, or extent of toll-like receptor 9 signaling pathway.
Identifier: GO:0034165
Synonyms: positive regulation of TLR9 signaling pathway; positive regulation of toll-like receptor 9 signalling pathway
Parent terms: is a regulation of toll-like receptor 9 signaling pathway; is a positive regulation of pattern recognition receptor signaling pathway; is a positive regulation of intracellular signal transduction
Regulates: positively regulates toll-like receptor 9 signaling pathway
